Panel: Microcephaly
Organism: Homo sapiens
Source: PanelApp Australia gene panels (green: diagnostic grade; amber: borderline; red: low evidence) (part 1 of 2)
This panel was developed and is maintained by VCGS. It contains genes associated with primary microcephaly as well as complex disorders where microcephaly is a significant feature, generally where reported >-3SD. This panel has been compared against the Genomics England 'Severe microcephaly' panel V2.2 with all discrepancies resolved and reciprocal feedback provided to Genomics England, September 2020.
Parent terms: is a Dysmorphic and congenital abnormality syndromes

Genes on the panel (401):
- UGGT1: green, (biallelic; Congenital disorder of glycosylation, type IICC, MIM# 621381)
- MORC2: green, (monoallelic; Developmental delay; Intellectual disability) PMID:32693025
- WDR11 (WD repeat domain 11): green, (biallelic; Intellectual developmental disorder, autosomal recessive 78, MIM# 620237; Intellectual disability) PMID:34413497
- BRIP1: green, (biallelic; Fanconi anemia, complementation group J	(MIM#609054)) PMID:20301575
- KBTBD2: green, (biallelic; neurodevelopmental disorder MONDO:0700092, KBTBD2-related) PMID:39313616
- ZNF526: green, (biallelic; Dentici-Novelli neurodevelopmental syndrome, MIM# 619877) PMID:21937992 PMID:25558065
- COPB2: amber, (biallelic; Microcephaly 19, primary, autosomal recessive, MIM#	617800) PMID:37734708 PMID:29036432
- EHMT1: amber, (monoallelic; Kleefstra syndrome 1 MIM#610253) PMID:28361100
- DNM1L: amber, (both monoallelic and biallelic; Encephalopathy, lethal, due to defective mitochondrial peroxisomal fission 1, MIM#614388) PMID:17460227 PMID:26992161
- RAB18: green, (biallelic; Warburg micro syndrome 3, MIM# 614222) PMID:11237903 PMID:23420520
- ADGRL2: red, (monoallelic; Neurodevelopmental disorder, MONDO:0700092, ADGRL2-related) PMID:30340542
- ARFGEF2: green, (biallelic; Periventricular heterotopia with microcephaly (MIM#608097)) PMID:25160555 PMID:26126837
- AFG2B: green, (biallelic; Neurodevelopmental disorder with hearing loss and spasticity, MIM# 619616) PMID:34626583
- KCNK3: green, (monoallelic; Neurodevelopmental disorder, MONDO:0700092, KCNK3-related; developmental delay with sleep apnoea (DDSA)) PMID:36195757
- TOP3A: green, (biallelic; Microcephaly, growth restriction, and increased sister chromatid exchange 2, MIM# 618097) PMID:30057030 PMID:33631320
- MED17: green, (biallelic; Microcephaly, postnatal progressive, with seizures and brain atrophy, MIM# 613668) PMID:20950787 PMID:30345598
- PUS7 (pseudouridine synthase 7): green, (biallelic; Intellectual developmental disorder with abnormal behavior, microcephaly, and short stature; OMIM #618342) PMID:30526862 PMID:30778726
- CECR2: green, (monoallelic; Neurodevelopmental disorder, MONDO:0700092, CECR2-related; neural tube defects, susceptibility to MONDO:0020705, CECR2-related) PMID:41964217 PMID:37424722
- RTF1: green, (monoallelic; Neurodevelopmental disorder, MONDO:0700092, RTF1-related) PMID:40770811 PMID:33057194
- DDX3X: green, (x-linked; Snijders Blok-type X-linked syndromic intellectual developmental disorder (MIM#300958)) PMID:26235985
- YARS1: green, (biallelic; Infantile-onset multisystem neurologic, endocrine, and pancreatic disease 2, MIM# 619418) PMID:30304524 PMID:29232904
- DONSON: green, (biallelic; Microcephaly, short stature, and limb abnormalities, MIM# 617604; Microcephaly-micromelia syndrome, MIM# 251230) PMID:28191891 PMID:28630177
- COX4I1: green, (biallelic; Mitochondrial complex IV deficiency, nuclear type 16, MIM#619060) PMID:28766551 PMID:22592081
- CTU2: green, (biallelic; Microcephaly, facial dysmorphism, renal agenesis, and ambiguous genitalia syndrome (MIM#618142)) PMID:26633546
- SARS1: green, (biallelic; neurodevelopmental disorder MONDO#070009, SARS1-related) PMID:35790048 PMID:28236339
- MINPP1: green, (biallelic; Pontocerebellar hypoplasia, type 16, MIM# 619527) PMID:33257696
- THUMPD1: green, (biallelic; Neurodevelopmental disorder with speech delay and variable ocular anomalies, MIM# 619989)
- CDK6: green, (biallelic; Microcephaly 12, primary, autosomal recessive, MONDO:0014484) PMID:23918663 PMID:40801391
- GABRB2: green, (monoallelic; epileptic encephalopathy, infantile or early childhood, 2 MONDO:0020631) PMID:38996765
- CEP135: green, (biallelic; Microcephalic primordial dwarfism; Microcephaly 8, primary, autosomal recessive, 614673) PMID:30214071 PMID:22521416
- CIT: green, (biallelic; Microcephaly 17, primary, autosomal recessive	(MIM#617090)) PMID:27453578 PMID:27503289
- EIPR1: green, (biallelic; Neurodevelopmental disorder with spasticity, hypoplasia of the corpus callosum, and recurrent infections, MIM# 621622) PMID:41058046
- GTPBP1 (GTP binding protein 1): green, (biallelic; Neurodevelopmental disorder with characteristic facial and ectodermal features and tetraparesis 1, MIM# 620888) PMID:38118446
- TP53RK: green, (biallelic; Galloway-Mowat syndrome 4, MIM# 617730) PMID:28805828 PMID:30053862
- FDXR: green, (biallelic; Auditory neuropathy and optic atrophy, MIM# 617717; Neurodevelopmental disorder with mitochondrial abnormalities, optic atrophy, and developmental regression, M) PMID:30250212 PMID:28965846
- CCDC88A: green, (biallelic; PEHO syndrome-like	(MIM#617507)) PMID:30392057 PMID:26917597
- WDFY3 (WD repeat and FYVE domain containing 3): green, (monoallelic; Microcephaly 18, primary, autosomal dominant, MIM#617520) PMID:31327001 PMID:27008544
- TRAPPC9: green, (biallelic; Mental retardation, autosomal recessive 13, MIM# 613192) PMID:22549410 PMID:20004765
- GTF2H4: red, (biallelic; Xeroderma pigmentosum, complementation group J, MIM# 621435) PMID:40924495 PMID:40924475
- LIG4: green, (biallelic; LIG4 syndrome, MIM# 606593; DNA ligase IV deficiency, MONDO:0011686) PMID:11779494 PMID:16088910
- MAU2: green, (monoallelic; Cornelia de Lange syndrome 7, MIM# 621570) PMID:41332805 PMID:37962004
- NIPBL: green, (monoallelic; Cornelia de Lange syndrome 1, MIM#	122470)
- TMX2: green, (biallelic; Microcephaly; ID) PMID:31735293 PMID:31586943
- CASK: green, (other; Mental retardation and microcephaly with pontine and cerebellar hypoplasia, MIM# 300749) PMID:21954287 PMID:19165920
- DDIAS: red, (biallelic; Neurodevelopmental disorder, MONDO:0700092) PMID:42636811
- ZRANB1: amber, (monoallelic; Neurodevelopmental disorder, MONDO:0700092, ZRANB1-related) PMID:38099646
- TRAIP: green, (biallelic; Seckel syndrome 9, MIM# 616777) PMID:26595769
- CENPF: green, (biallelic; Stromme syndrome	(MIM#243605)) PMID:25564561 PMID:28407396
- TRMT10A: green, (biallelic; Microcephaly, short stature, and impaired glucose metabolism 1, MIM# 616033; MONDO:0000208) PMID:24204302 PMID:25053765
- UGP2: green, (biallelic; Epileptic encephalopathy; intellectual disability) PMID:31820119
- DDX11: green, (biallelic; Warsaw breakage syndrome, MONDO:0013252)
- SLC25A19: amber, (biallelic; Microcephaly, Amish type, MIM# 607196) PMID:12185364
- RTTN: green, (biallelic; Microcephaly, short stature, and polymicrogyria with seizures, MIM# 614833; Microcephalic primordial dwarfism due to RTTN deficiency MONDO:0018764) PMID:22939636 PMID:26608784
- AKT3: amber, (monoallelic; Microcephaly) PMID:32827175 PMID:31929334
- FANCI: green, (biallelic; Fanconi anemia, complementation group I	(MIM#609053)) PMID:20301575
- RAB3GAP2: green, (biallelic; Warburg micro syndrome 2, MIM# 614225) PMID:23420520 PMID:20967465
- WDR73: green, (biallelic; Galloway-Mowat syndrome 1 MIM#251300) PMID:25466283 PMID:26123727
- SLC31A1: green, (biallelic; Neurodegeneration and seizures due to copper transport defect, MIM# 620306) PMID:36562171
- SLC9A6: green, (x-linked; Mental retardation, X-linked syndromic, Christianson type, MIM# 300243)
- IER3IP1: green, (biallelic; Microcephaly, epilepsy, and diabetes syndrome, MIM# 614231; Primary microcephaly-epilepsy-permanent neonatal diabetes syndrome, MONDO:0013647) PMID:21835305 PMID:22991235
- CTNNA2: green, (biallelic; Cortical dysplasia, complex, with other brain malformations 9, MIM#618174) PMID:30013181
- SOX11: green, (monoallelic; Intellectual developmental disorder with microcephaly and with or without ocular malformations or hypogonadotropic hypogonadism, MIM# 615866) PMID:29459093 PMID:24886874
- TRIO: green, (monoallelic; Mental retardation, autosomal dominant 44, MIM# 617061) PMID:26721934 PMID:32109419
- SETD2: green, (monoallelic; Rabin-Pappas syndrome,MIM# 620155) PMID:32710489
- NIN: red, (biallelic; Seckel syndrome 7, MIM#614851) PMID:22933543 PMID:40751525
- AFF3: green, (monoallelic; KINSSHIP syndrome, MIM# 619297) PMID:31388108 PMID:33961779
- WSB2: green, (biallelic; Luo-Agrawal neurodevelopmental syndrome, MIM# 621552)
- FOXR1: amber, (monoallelic; Postnatal microcephaly, progressive brain atrophy and global developmental delay) PMID:34723967
- RABGAP1: green, (biallelic; Neurodevelopmental disorder, RABGAP1-related,MONDO:0700092) PMID:36083289
- KDM2A: green, (monoallelic; Neurodevelopmental disorder, MONDO:0700092, KDM2A-related) PMID:41468891
- TAF8: green, (biallelic; Neurodevelopmental disorder with severe motor impairment, absent language, cerebral hypomyelination, and brain atrophy, MIM# 619972) PMID:29648665 PMID:35759269
- FANCG: green, (biallelic; Fanconi anemia, complementation group G MIM#614082) PMID:20301575
- CDO1: amber, (monoallelic; Syndromic disease, MONDO:0002254, CDO1-related) PMID:39949058
- ZNRF3 (zinc and ring finger 3): amber, (monoallelic; complex neurodevelopmental disorder MONDO:0100038) PMID:39168120
- YRDC: green, (biallelic; Galloway-Mowat syndrome) PMID:31481669
- NSRP1 (nuclear speckle splicing regulatory protein 1): green, (biallelic; Epilepsy; Cerebral palsy) PMID:34385670
- NUBP2: amber, (biallelic; Neurodevelopmental disorder, MONDO:0700092) PMID:39867373
- SLC38A3: green, (biallelic; Developmental and epileptic encephalopathy 102, MIM# 619881) PMID:34605855
- ATRIP: green, (biallelic; Seckel syndrome, MONDO:0019342, ATRIP-related) PMID:23144622 PMID:40029331
- COASY: green, (biallelic; Pontocerebellar hypoplasia, type 12, MIM#618266) PMID:30089828 PMID:28489334
- SMC1A (structural maintenance of chromosomes 1A): green, (other; Cornelia de Lange syndrome 2, MIM#	300590)
- GRM7 (glutamate metabotropic receptor 7): green, (biallelic; Epilepsy, microcephaly, developmental delay; neurodevelopmental disorder with seizures, hypotonia, and brain imaging abnormalities (NEDSHBA), MIM#618922) PMID:32286009 PMID:32248644
- CTNNB1: green, (monoallelic; Neurodevelopmental disorder with spastic diplegia and visual defects	(MIM#615075); Exudative vitreoretinopathy 7	(MIM#617572)) PMID:25326669 PMID:32039639
- FRMD4A: amber, (biallelic; Intellectual disability; microcephaly) PMID:25388005 PMID:30214071
- RGS6: red, (biallelic; Neurodevelopmental disorder, MONDO:0700092, RGS6-related) PMID:38332109 PMID:25525169
- TUBGCP6: green, (biallelic; Microcephaly and chorioretinopathy, autosomal recessive, 1, MIM#251270) PMID:25344692
- SOX5: amber, (monoallelic; Lamb-Shaffer syndrome, MIM#616803)
- RARS2 (arginyl-tRNA synthetase 2, mitochondrial): green, (biallelic; Pontocerebellar hypoplasia, type 6, MIM# 611523) PMID:17847012 PMID:20635367
- POLE: green, (biallelic; IMAGE-I syndrome, MIM# 618336)
- COG3: amber, (biallelic; Congenital disorder of glycosylation, type IIbb, MIM# 620546)
- SLF2: green, (biallelic; Atelis syndrome 1, MIM# 620184) PMID:36333305
- STIL: green, (biallelic; Microcephaly 7, primary, autosomal recessive, MIM# 612703; MONDO:0012989) PMID:19215732 PMID:22989186
- CPSF3: green, (biallelic; Neurodevelopmental disorder with microcephaly, hypotonia, and seizures (NEDMHS), MIM#619876) PMID:35121750
- PLK1: green, (biallelic; Neurodevelopmental disorder, PLK1-related, MONDO:0700092) PMID:33875846
- H4C5 (H4 clustered histone 5): green, (monoallelic; Tessadori-van Haaften neurodevelopmental syndrome 3, MIM# 619950) PMID:35202563
- ZNF335: green, (biallelic; Microcephaly 10, primary, autosomal recessive (MIM#615095)) PMID:23178126 PMID:27540107
- FOXG1: green, (monoallelic; Rett syndrome, congenital variant, MIM# 613454) PMID:21441262 PMID:19564653
- RRP7A: amber, (biallelic; Microcephaly 28, primary, autosomal recessive MIM#619453) PMID:33199730
- CENATAC: amber, (biallelic; Mosaic variegated aneuploidy syndrome 4 (MIM#620153)) PMID:34009673
- SLC1A4: green, (biallelic; Spastic tetraplegia, thin corpus callosum, and progressive microcephaly, MIM# 616657; MONDO:0014725) PMID:25930971 PMID:26138499
- PCGF2: amber, (monoallelic; Turnpenny-Fry syndrome, MIM# 618371) PMID:30343942
- FILIP1: green, (biallelic; Neuromuscular disorder, congenital, with dysmorphic facies, MIM# 620775) PMID:36943452
- NSMCE2: amber, (biallelic; Seckel syndrome 10, MONDO:0014991) PMID:25105364
- PNPLA8: green, (biallelic; Complex neurodevelopmental disorder, MONDO:0100038, PNPLA8-related)
- DYNC1I2: green, (biallelic; Neurodevelopmental disorder with microcephaly and structural brain anomalies	, MIM#618492) PMID:31079899
- DHCR7: green, (biallelic; Smith-Lemli-Opitz syndrome	270400) PMID:9634533 PMID:12949967
- PARP6: green, (monoallelic; Intellectual disability; Epilepsy) PMID:34067418
- ERCC8: green, (biallelic; Cockayne syndrome, type A, MIM# 216400) PMID:14661080 PMID:21108394
- RBBP8: green, (biallelic; Jawad syndrome, MIM# 251255; Seckel syndrome 2, MIM# 606744) PMID:26333564 PMID:24440292
- METTL5 (methyltransferase 5, N6-adenosine): green, (biallelic; Intellectual developmental disorder, autosomal recessive 72, MIM# 618665) PMID:31564433 PMID:40500307
- TMEM161B: green, (biallelic; Neurodevelopmental disorder, MONDO:0700092, TMEM161B-related) PMID:37486637 PMID:36669109
- CDK4: green, (biallelic; Microcephaly 31, primary, autosomal recessive, MIM# 621507) PMID:40210435 PMID:41856556
- ANKLE2: green, (biallelic; Microcephaly 16, primary, autosomal recessive, MIM# 616681) PMID:25259927 PMID:30214071
- KIF11: green, (monoallelic; Microcephaly with or without chorioretinopathy, lymphoedema, or mental retardation, MIM# 152950; MONDO:0007918) PMID:22284827 PMID:25115524
- PIGH: green, (biallelic; Glycosylphosphatidylinositol biosynthesis defect 17, MIM# 618010) PMID:29573052
- CHAMP1: green, (monoallelic; Mental retardation, autosomal dominant 40 (MIM#616579)) PMID:27148580 PMID:26340335
- NDUFA2: amber, (biallelic; Mitochondrial complex I deficiency, nuclear type 13 - MIM#618235) PMID:28857146 PMID:32154054
- GABRB3: green, (monoallelic; Developmental and epileptic encephalopathy 43 MIM#617113) PMID:37647766
- RPL10: green, (x-linked; Mental retardation, X-linked, syndromic, 35, MIM#	300998) PMID:25316788 PMID:25846674
- TCF4: green, (monoallelic; Pitt-Hopkins syndrome, MIM# 610954) PMID:18728071 PMID:22934316
- CEP55: green, (biallelic; Multinucleated neurons, anhydramnios, renal dysplasia, cerebellar hypoplasia, and hydranencephaly, MIM#	236500; Microcephaly) PMID:32100459
- EIF5A: green, (monoallelic; Faundes-Banka syndrome, MIM# 619376; Intellectual disability) PMID:33547280
- TSEN2: green, (biallelic; Pontocerebellar hypoplasia type 2B (MIM#612389)) PMID:23562994 PMID:20952379
- NDE1: green, (biallelic; Microcephaly with lissencephaly and/or hydranencephaly, MONDO:0700116) PMID:21529752 PMID:21529751
- TRA2B: green, (monoallelic; Ramond-Elliott neurodevelopmental syndrome, MIM# 621421)
- ARCN1: green, (monoallelic; Short stature, rhizomelic, with microcephaly, micrognathia, and developmental delay (MIM#617164)) PMID:35300924 PMID:27476655
- HMGB1: green, (monoallelic; Developmental delay and microcephaly, no OMIM #)
- COPB1: red, (biallelic; Baralle-Macken syndrome, MIM# 619255; Severe intellectual disability) PMID:33632302
- AP4M1: green, (biallelic; Spastic paraplegia 50, autosomal recessive (MIM#612936)) PMID:28464862 PMID:24700674
- EXOSC10: amber, (monoallelic; Microcephaly, MONDO:0001149,  EXOSC10-related) PMID:41132091
- RBMX (RNA binding motif protein X-linked): green, (x-linked; Intellectual developmental disorder, syndromic 11, Shashi type, MIM#300238; Gustavson syndrome, MIM# 309555) PMID:25256757 PMID:34260915
- PRUNE1 (prune exopolyphosphatase 1): green, (biallelic; Neurodevelopmental disorder with microcephaly, hypotonia, and variable brain anomalies	, MIM#617481) PMID:26539891 PMID:28334956
- ZNF668: amber, (biallelic; Neurodevelopmental disorder with poor growth, large ears, and dysmorphic facies, MIM# 620194) PMID:34313816 PMID:26633546
- UFC1: green, (biallelic; Neurodevelopmental disorder with spasticity and poor growth (MIM#618076)) PMID:29868776 PMID:30552426
- NUP85: amber, (biallelic; Primary microcephaly) PMID:34170319
- TRIT1: amber, (biallelic; Combined oxidative phosphorylation deficiency 35 MIM#617873) PMID:32088416 PMID:24901367
- ZNHIT3 (zinc finger HIT-type containing 3): green, (biallelic; PEHO syndrome, MIM# 260565) PMID:28335020 PMID:28335020
- PNKP: green, (biallelic; Microcephaly, seizures, and developmental delay, MIM# 613402; MONDO:0013254) PMID:20118933 PMID:23224214
- POMT1: green, (biallelic; Muscular dystrophy-dystroglycanopathy (congenital with brain and eye anomalies), type A, 1, MIM# 236670)
- DNMT3A: green, (monoallelic; intellectual disability; microcephaly) PMID:30478443
- ATP1A2: green, (biallelic; Fetal akinesia, respiratory insufficiency, microcephaly, polymicrogyria, and dysmorphic facies, MIM# 619602) PMID:30690204 PMID:31608932
- TRIP13: green, (biallelic; Mosaic variegated aneuploidy syndrome 3, MIM# 617598) PMID:28553959
- NACC1: amber, (monoallelic; Neurodevelopmental disorder with epilepsy, cataracts, feeding difficulties, and delayed brain myelination , MIM#617393) PMID:28132692
- PUF60: green, (monoallelic; Verheij syndrome, MIM# 615583) PMID:28327570
- SEC31A: green, (biallelic; Halperin-Birk syndrome, MIM# 618651) PMID:30464055 PMID:40508110
- ATP6V0C: green, (monoallelic; Epilepsy, early-onset, 3, with or without developmental delay, OMIM:620465) PMID:33190975 PMID:33090716
- TAF2: green, (biallelic; Intellectual development disorder, autosomal recessive 40, MIM# 615599) PMID:21937992 PMID:22633631
- WDR4: green, (biallelic; Galloway-Mowat syndrome 6 MIM#618347; Microcephaly, growth deficiency, seizures, and brain malformations, OMIM #618346) PMID:26416026 PMID:28617965
- FANCF: green, (biallelic; Fanconi anemia, complementation group F, MIM#	603467) PMID:20301575
- SNAPC4: green, (biallelic; Neurodevelopmental disorder with motor regression, progressive spastic paraplegia, and oromotor dysfunction, MIM#	620515) PMID:36965478
- ASPM: green, (biallelic; Microcephaly 5, primary, autosomal recessive, MIM#608716) PMID:29243349 PMID:19028728
- EIF2S3: green, (x-linked; MEHMO syndrome, MIM# 300148) PMID:23063529 PMID:27333055
- SPOUT1: green, (biallelic; Neurodevelopmental disorder with poor growth, seizures, and brain abnormalities, MIM# 621154) PMID:39962046
- SLC4A10: green, (biallelic; Neurodevelopmental disorder with hypotonia and characteristic brain abnormalities, MIM# 620746)
- ZEB2: green, (monoallelic; Mowat-Wilson syndrome, MIM# 235730; MONDO:0009341) PMID:29300384
- PCDH12: green, (biallelic; Diencephalic-mesencephalic junction dysplasia syndrome 1, MIM# 251280) PMID:27164683 PMID:22822038
- FAM20C: green, (biallelic; lethal osteosclerotic bone dysplasia MONDO:0009821) PMID:34360805
- OLA1: green, (biallelic; Neurodevelopmental disorder, MONDO:0700092, OLA1-related) PMID:41887223
- IARS1: green, (biallelic; Growth retardation, impaired intellectual development, hypotonia, and hepatopathy, MIM#	617093) PMID:27426735 PMID:27891590
- CREBBP: green, (monoallelic; Menke-Hennekam syndrome 1(MIM#618332); Rubinstein-Taybi syndrome 1(MIM#180849)) PMID:27311832 PMID:29460469
- FANCB (FA complementation group B): green, (x-linked; Fanconi anemia, complementation group B, MIM#	300514) PMID:20301575
- TRAPPC14 (trafficking protein particle complex subunit 14): amber, (biallelic; Microcephaly 25, primary, autosomal recessive, MIM#	618351) PMID:30715179
- CTCF: green, (monoallelic; Mental retardation, autosomal dominant 21 (MIM#615502)) PMID:23746550 PMID:30893510
- TRAPPC10: green, (biallelic; Neurodevelopmental disorder with microcephaly, short stature, and speech delay, MIM# 620027) PMID:30167849
- BRF2: green, (biallelic; Syndromic disease, MONDO:0002254, BRF2-related) PMID:40229899
- RAC1: green, (monoallelic; Intellectual developmental disorder, autosomal dominant 48 MIM#617751) PMID:30042656 PMID:29276006
- POC1A: green, (biallelic; Short stature, onychodysplasia, facial dysmorphism, and hypotrichosis, MIM# 614813) PMID:22840364 PMID:22840363
- BUB1: amber, (biallelic; Primary microcephaly-30 (MCPH30), MIM#620183) PMID:35044816 PMID:19772675
- NRDC (nardilysin convertase): green, (biallelic; Neurodevelopmental disorder, MONDO:0700092, NRDC-related) PMID:41449824 PMID:28017472
- IRF2BP1 (interferon regulatory factor 2 binding protein 1): amber, (monoallelic; Neurodevelopmental disorder, MONDO:0700092, IRF2BP1-related) PMID:38091987 PMID:37501076
- CDK13: amber, (monoallelic; Congenital heart defects, dysmorphic facial features, and intellectual developmental disorder (MIM#617360)) PMID:27479907 PMID:29021403
- ADARB1: green, (biallelic; Neurodevelopmental disorder with hypotonia, microcephaly, and seizures, 618862; Intellectual disability) PMID:32220291 PMID:32719099
- TBCD: green, (biallelic; Encephalopathy, progressive, early-onset, with brain atrophy and thin corpus callosum, MIM#617193) PMID:27666370 PMID:27666374
- WDR62: green, (biallelic; Microcephaly 2, primary, autosomal recessive, with or without cortical malformations, MIM# 604317; MONDO:0011435) PMID:20890279 PMID:20729831
- KMT2E: green, (monoallelic; O'Donnell-Luria-Rodan syndrome MIM#618512) PMID:33111303
- CSNK2A1: green, (monoallelic; Okur-Chung neurodevelopmental syndrome	MIM#617062) PMID:29240241
- SVBP: green, (biallelic; Neurodevelopmental disorder with ataxia, hypotonia, and microcephaly; OMIM #618569) PMID:31363758 PMID:30607023
- KIF26B: red, (monoallelic; Multiple congenital anomalies MONDO:0019042, KIF26B-related) PMID:30151950
- ORC4: green, (biallelic; Meier-Gorlin syndrome 2, MIM# 613800; MONDO:0013428)
- PPP2R1A: green, (monoallelic; Mental retardation, autosomal dominant 36, MIM#616362; Microcephaly-corpus callosum hypoplasia-intellectual disability-facial dysmorphism syndrome, MONDO:001460) PMID:26168268
- VPS4A: green, (monoallelic; CIMDAG syndrome MIM# 619273) PMID:33186543 PMID:33186545
- SASS6 (SAS-6 centriolar assembly protein): green, (biallelic; Microcephaly 14, primary, autosomal recessive, MIM# 616402) PMID:24951542 PMID:30639237
- PCYT2: red, (biallelic; Spastic paraplegia 82, autosomal recessive 618770) PMID:31637422
- WDR37: green, (monoallelic; Neurooculocardiogenitourinary syndrome MIM#618652) PMID:31327508 PMID:31327510
- MCPH1: green, (biallelic; Microcephaly 1, primary, autosomal recessive, MIM# 251200; MONDO:0009617) PMID:12046007 PMID:15199523
- AUTS2: green, (monoallelic; Intellectual developmental disorder, autosomal dominant 26	MIM#615834) PMID:34573342
- LARP7: green, (biallelic; Alazami syndrome, MIM# 615071; Microcephalic primordial dwarfism, Alazami type MONDO:0014031) PMID:22865833 PMID:21937992
- ATRX: green, (x-linked; ATR-X-related syndrome MONDO:0016980)
- RNU6ATAC: green, (biallelic; Mendez-Johnson immunoneurologic syndrome, MIM# 621585) PMID:41808409 PMID:40975062
- AFG2A: green, (biallelic; Epilepsy, hearing loss, and mental retardation syndrome MIM#616577)
- CAMSAP1: green, (biallelic; Cortical dysplasia, complex, with other brain malformations 12, MIM# 620316) PMID:36283405
- WNK3: amber, (x-linked; Prieto syndrome, MIM# 309610) PMID:35678782
- CCNK: green, (monoallelic; CCNK-related neurodevelopmental disorder-severe intellectual disability-facial dysmorphism syndrome  MONDO:0035775) PMID:41101726 PMID:37597256
- KLHL7: amber, (biallelic; PERCHING syndrome, MIM# 617055) PMID:27392078 PMID:29074562
- CSMD1: green, (biallelic; complex neurodevelopmental disorder MONDO:0100038)
- WARS1: green, (biallelic; Neurodevelopmental disorder withmicrocephaly and speech delay, with or without brain abnormalities,MIM# 620317) PMID:35790048
- FANCL: green, (biallelic; Fanconi anemia, complementation group L, MIM#	614083) PMID:20301575
- LINGO1: amber, (biallelic; Mental retardation, autosomal recessive 64, MIM# 618103) PMID:31668702
